Gene list: Endometrioid Endometrial Cancer
Species: Homo sapiens
Database: Enrichr library Elsevier Pathway Collection
Set type: genes taking part in a curated pathway
Resource: http://www.transgene.ru/disease-pathways/

Genes (92):
- ACTB (actin beta)
- ACTL6A (actin like 6A)
- ACTL6B (actin like 6B)
- AKT1 (AKT serine/threonine kinase 1)
- APAF1 (apoptotic peptidase activating factor 1)
- APC (APC regulator of Wnt signaling pathway)
- ARID1A (AT-rich interaction domain 1A)
- ARID1B (AT-rich interaction domain 1B)
- AXIN1 (axin 1)
- BAD (BCL2 associated agonist of cell death)
- BAX (BCL2 associated X, apoptosis regulator)
- BCL2 (BCL2 apoptosis regulator)
- BCL2L1 (BCL2 like 1)
- BRAF (B-Raf proto-oncogene, serine/threonine kinase)
- BRCA1 (BRCA1 DNA repair associated)
- CASP3 (caspase 3)
- CASP9 (caspase 9)
- CREB1 (cAMP responsive element binding protein 1)
- CREBBP (CREB binding lysine acetyltransferase)
- CSNK1A1 (casein kinase 1 alpha 1)
- CTNNB1 (catenin beta 1)
- CYCS (cytochrome c, somatic)
- DVL1 (dishevelled segment polarity protein 1)
- EGF (epidermal growth factor)
- EGFR (epidermal growth factor receptor)
- EP300 (EP300 lysine acetyltransferase)
- ERBB2 (erb-b2 receptor tyrosine kinase 2)
- ERBB3 (erb-b2 receptor tyrosine kinase 3)
- ERBB4 (erb-b2 receptor tyrosine kinase 4)
- ESR1 (estrogen receptor 1)
- EZH2 (enhancer of zeste 2 polycomb repressive complex 2 subunit)
- FGF2 (fibroblast growth factor 2)
- FGFR2 (fibroblast growth factor receptor 2)
- FOS (Fos proto-oncogene, AP-1 transcription factor subunit)
- FOXO1 (forkhead box O1)
- FOXO3 (forkhead box O3)
- GAB1 (GRB2 associated binding protein 1)
- GRB2 (growth factor receptor bound protein 2)
- GSK3B (glycogen synthase kinase 3 beta)
- HBEGF (heparin binding EGF like growth factor)
- IGF1 (insulin like growth factor 1)
- IGF1R (insulin like growth factor 1 receptor)
- IGF2 (insulin like growth factor 2)
- INS (insulin)
- IRS1 (insulin receptor substrate 1)
- JAK1 (Janus kinase 1)
- JAK2 (Janus kinase 2)
- JUN (Jun proto-oncogene, AP-1 transcription factor subunit)
- KRAS (KRas proto-oncogene, GTPase)
- LEF1 (lymphoid enhancer binding factor 1)
- LRP5 (LDL receptor related protein 5)
- LRP6 (LDL receptor related protein 6)
- MAP2K1 (mitogen-activated protein kinase kinase 1)
- MAP2K2 (mitogen-activated protein kinase kinase 2)
- MAP2K3 (mitogen-activated protein kinase kinase 3)
- MAP2K4 (mitogen-activated protein kinase kinase 4)
- MAP3K5 (mitogen-activated protein kinase kinase kinase 5)
- MAPK1 (mitogen-activated protein kinase 1)
- MAPK10 (mitogen-activated protein kinase 10)
- MAPK3 (mitogen-activated protein kinase 3)
- MAPK8 (mitogen-activated protein kinase 8)
- MAPK9 (mitogen-activated protein kinase 9)
- MDM2 (MDM2 proto-oncogene)
- MLH1 (mutL homolog 1)
- MSH2 (mutS homolog 2)
- MSH3 (mutS homolog 3)
- MSH6 (mutS homolog 6)
- MTOR (mechanistic target of rapamycin kinase)
- MYC (MYC proto-oncogene, bHLH transcription factor)
- NCOA1 (nuclear receptor coactivator 1)
- NCOA3 (nuclear receptor coactivator 3)
- NRG1 (neuregulin 1)
- PDPK1 (3-phosphoinositide dependent protein kinase 1)
- PGR (progesterone receptor)
- PIK3CA (phosphatidylinositol-4,5-bisphosphate 3-kinase catalytic subunit alpha)
- PIK3R1 (phosphoinositide-3-kinase regulatory subunit 1)
- PTEN (phosphatase and tensin homolog)
- SHC1 (SHC adaptor protein 1)
- SMARCA4 (SWI/SNF related BAF chromatin remodeling complex subunit ATPase 4)
- SMARCB1 (SWI/SNF related BAF chromatin remodeling complex subunit B1)
- SMARCC1 (SWI/SNF related BAF chromatin remodeling complex subunit C1)
- SMARCC2 (SWI/SNF related BAF chromatin remodeling complex subunit C2)
- SMARCD1 (SWI/SNF related BAF chromatin remodeling complex subunit D1)
- SMARCD2 (SWI/SNF related BAF chromatin remodeling complex subunit D2)
- SMARCD3 (SWI/SNF related BAF chromatin remodeling complex subunit D3)
- SOS1 (SOS Ras/Rac guanine nucleotide exchange factor 1)
- SRC (SRC proto-oncogene, non-receptor tyrosine kinase)
- STAT3 (signal transducer and activator of transcription 3)
- STAT5A (signal transducer and activator of transcription 5A)
- TCF4 (transcription factor 4)
- TGFA (transforming growth factor alpha)
- TP53 (tumor protein p53)
